Relations of Homo sapiens RPSAP61 in curated interaction databases, through Pathway Commons

RPSAP61 interacts with EWSR1 (BioGRID) [PMID 24999758].